Organism: Homo sapiens
Source: Gene Ontology annotations
Aspect: biological process
Evidence codes: IBA biological aspect of ancestor; IDA direct assay; IEA electronic annotation; ISS sequence or structural similarity

Genes annotated directly (5):
- CLN3 (CLN3 lysosomal/endosomal transmembrane protein, battenin): involved in, IDA PMID:10924275; IBA
- OCA2 (OCA2 melanosomal transmembrane protein): involved in, IDA (occurs in melanosome) PMID:25513726; IDA (occurs in melanosome) PMID:32966160
- SLC45A2 (solute carrier family 45 member 2): involved in, IDA (occurs in melanosome) PMID:32966160; ISS; IEA
- SLC7A11 (solute carrier family 7 member 11): involved in, IDA PMID:40280132; IEA
- TMEM175 (transmembrane protein 175): involved in, IDA PMID:35333573; IDA PMID:35750034; IDA PMID:37390818

GO term: lysosomal lumen pH elevation
Any process that increases the pH of the lysosomal lumen, corresponding to a decrease in hydrogen ion concentration.
Identifier: GO:0035752
Synonyms: lysosome pH elevation
Parent terms: is a intracellular pH elevation
